SEMK2
Homo sapiens, Harmonizome dataset DepMap CRISPR Gene Dependency

B-Lymphoblastic Leukemia/Lymphoma cell line (Cancer Dependency Map)

Link: https://depmap.org/portal/cell_line/ACH-001735
Set type: cell line
Association: gene-cell line associations by sensitivity of cell line to gene knockdown
Measurement: relative cell proliferation

Genes (268):
GNA15, LPAR5, PDX1, FLT3, ITPR1, BCL11A, TEX26, IKZF1, STMN1, GSX1, MEF2C, FLYWCH2, ARHGAP45, NARF, ACTL6B, FKBP8, EBF1, MAML1, AP1M1, SLC5A3, ADCY3, MED13L, ATP6V0A2, ZP3, RUNX1,
PIK3CD, SHBG, EVA1C, GJC3, SLC71A1, VPS8, RASL11A, CLDN4, PBX2, MTUS2, DPEP3, PPP1R21, KPNA7, OR1A1, MYH2, VN1R4, DCTD, CLPS, EEIG2, DNAJB11, SLC52A1, ARMH3, RAB11FIP3, OR1G1, PRR30,
ACSL4, GTF2IRD1, VIL1, UBE2T, FGD5, ZNF786, CALCB, PLTP, BCL2, KHDC1L, IFT122, MEIS1, HEATR5B, PTPRN2, FRY, TEF, NCLN, SLC6A8, BRD9, EMC2, STK40, H2AC1, HIF1AN, MTF1, PLEKHS1,
WWC1, MYB, KATNAL1, MSH5, B3GNT4, PAN2, CDX2, OR1A2, GALP, CAMSAP1, BRIP1, PRG3, PIP, URAD, EMC6, CXCR2, TPPP, PDCD6, PEDS1, PCDHGA7, CDH5, TEX44, OR2M7, RPS6KA2, ZFYVE28,
MT1G, OR9A2, MNMIP1, ZBTB5, KNDC1, CR1L, TCEA3, SEPTIN14, CLDN6, ANKLE1, ANAPC7, KMT2A, EXTL1, GARIN1A, SLC45A1, SLC25A45, OTOP3, TCEAL5, MFRP, USHBP1, CYP4F12, UQCC2, RAB5IF, CCND3, MGAT1,
MAPK6, NFE2, NAT16, HPS1, F11, ZNF17, SCN8A, CNPY4, FOXO3, PCDHB7, FANCI, FANCL, ZEB2, NGEF, CBFB, PIMREG, ALPI, COL15A1, RFFL, RAB5C, MAD1L1, SLC35G3, GFUS, MIB2, ALAS1,
STIM2, ELOA2, MAGEA11, CPOX, KRTAP10-11, IREB2, RER1, S100A11, KIFBP, PDXDC1, AK2, EPHA10, TMIE, CCNA1, TBL2, UROS, MARCHF2, GTF2I, RBCK1, NLRP13, C17orf107, KDSR, FANK1, ZNF425, VRTN,
GCSH, LDLR, WDR59, STXBP1, RXFP2, MGAT4B, INSRR, ZAR1L, AGAP3, CRYGB, HSPA1L, CEP43, PLEKHG4, BBC3, KRTAP5-1, SDHA, TGFBRAP1, SLC20A1, ATP1B3, MAPKAPK5, FANCA, AGPAT1, RNASET2, TCEA1, WDR44,
PLA2G4E, MMGT1, NMNAT1, ZMYND8, POLR1D, SDSL, OR52E2, CCDC78, MAP3K20, SUSD2, MCAM, SMARCD1, GCKR, N4BP3, MT1B, MEA1, FRG2C, FDFT1, UQCC3, ZNF629, MED23, MRGPRX4, C10orf88, CEP68, HELT,
APBA2, MEN1, C2, SLC6A6, LOC391003, LZTR1, RNF31, MT1X, PRAMEF20, SLX4, CPAP, RCOR1, BICRAL, CASTOR2, KCTD7, UQCC1, MPHOSPH6, PMM2, NT5DC2, DNAJC19, CCIN, PRAF2, PNMA6A, KRT83, ZNF655,
LTBP3, PCDHGA2, PBXIP1, DHODH, APOBEC3A, ICOSLG, SAP25, KRTAP10-9, OR10H5, PI4KB, PPCDC, TCF12, FRS3, ATG9A, STK11, KIAA2013, SLC35A2, CNN2
